Mitotic Anaphase
Homo sapiens, Harmonizome dataset Reactome Pathways 2024

The cell cycle phase during which chromosomes separate and migrate towards the poles of the spindle the as part of a mitotic cell cycle. (Gene Ontology, GO_0000090)

Link: https://reactome.org/PathwayBrowser/#/R-HSA-68882
Set type: pathway
Association: protein-pathway associations from curated pathways
Measurement: association by literature curation

Genes (221):
VPS4A, NUP35, CENPA, ITGB3BP, LEMD3, PSMB3, PSMD8, ANAPC15, CENPT, VRK1, NDC1, NUP133, SIRT2, CLIP1, NUP155, SKA1, PSMA3, NUP93, PSMB2, TUBA4B, PPP2R1A, PSMB5, ZWINT, SPC24, UBE2D1,
SPC25, HDAC8, TUBB4A, PSMD11, LEMD2, IST1, PPP2R1B, SEH1L, PSMA7, TUBAL3, RAD21, MAD2L1, UBE2E1, MAPRE1, RANBP2, PAFAH1B1, PSMA4, PSMB4, RANGAP1, BANF1, CENPI, LMNA, PDS5B, SEC13, PSMD14,
SMC3, DYNC1LI1, CCNB1, NDC80, NSL1, TUBB3, KPNB1, DSN1, RAN, DYNC1LI2, DYNLL2, NDE1, CC2D1B, CENPM, LBR, TAOK1, ERCC6L, PPP2R5B, CDCA8, CHMP6, PSMB1, CENPN, PSMC5, SPDL1, PSMD2,
PSMC4, UBB, CCNB2, CDCA5, CDC23, EMD, UBC, NUP98, SPAST, TUBA1B, NUP43, CHMP7, SMC1A, ANAPC5, CDC26, RPS27, NUP58, CENPK, PSMD13, ADRM1, PPP2R5E, BUB1, PSMB6, BUB1B, NUP107,
TUBA3E, KIF2C, PTTG1, VRK2, PSMD1, CDC16, BUB3, NUP62, MAD1L1, PPP2CB, PLK1, TUBB8, SGO1, CHMP3, POM121, PSMD6, TUBA1C, KIF2B, PSMC2, CHMP2A, PPP1CC, INCENP, AURKB, ANAPC1, PSMD3,
B9D2, TMPO, STAG2, DYNC1H1, CENPL, CENPO, TUBB1, KIF2A, PSMC6, KNTC1, TUBB4B, TUBA3C, PSMA2, TUBA4A, ANAPC2, WAPL, NDEL1, CHMP2B, CENPC, TUBA8, UBE2I, CENPE, PSMD12, PPP2R5A, LMNB1,
ANAPC7, PSMC3, AHCTF1, CDK1, DYNC1I2, CHMP4B, PPP2R5C, UBE2C, NUF2, NUP205, NUP37, KNL1, TNPO1, MIS12, BIRC5, TUBB2A, PSMC1, PDS5A, PPP2R2A, CKAP5, PSMA5, UBE2S, TUBB2B, NUP85, KIF18A,
NUDC, CLASP1, CDC27, ANAPC11, DYNC1I1, ZWILCH, ANAPC16, SUMO1, SGO2, PSMA6, ANKLE2, TUBA1A, UBA52, ZW10, CENPU, CENPP, RCC1, CENPF, CENPQ, TUBB6, CENPS-CORT, SEM1, CDC20, PSMA1, CLASP2,
NUP188, STAG1, RCC2, PSMD7, ANAPC10, CENPH, DYNLL1, CHMP4A, NUP54, PPP2R5D, TUBB8B, ESPL1, XPO1, ANAPC4, CHMP4C, SKA2, NUP160, PPP2CA, PSMB7, RPS27A, PMF1
